Organism: Homo sapiens
Source: Harmonizome dataset Pathway Commons Protein-Protein Interactions
Set type: interacting protein
Association: protein-protein associations from low-throughput or high-throughput protein-protein interaction data
Measurement: association by data aggregation

Genes (569):
ABCF1, ABCF3, ACTB, ACTL6A, ACTR1A, ACTR2, ADNP, AFG2A, AHNAK, AKAP8, ANAPC1, ANAPC2, ANAPC7, ANLN, ANXA11, ANXA7, AP1B1, ARCN1, ARFIP1, ARGLU1, ARHGDIA, ARHGEF1, ARHGEF2, ARID1A, ATM,
ATR, AURKB, BAG3, BAK1, BAX, BAZ1A, BCAS2, BCL2, BCL2A1, BCL2L1, BCL2L11, BCL2L2-PABPN1, BCLAF1, BIRC3, BNC1, BRD2, BRD4, BRD7, BRD8, BTAF1, BUB1, BUB1B, BUB3, BZW1, CAPG,
CAPN1, CAPN2, CAPZA1, CARD10, CASP1, CASP10, CASP2, CASP3, CASP8, CAV1, CCNB1, CCT2, CCT3, CCT4, CCT5, CCT6A, CCT7, CCT8, CDC16, CDC20, CDC23, CDC27, CDC5L, CDC73, CDK9,
CDKN2AIP, CHD1L, CHD8, CHEK1, CHERP, CKAP5, CLASP1, CLINT1, CNOT1, CNOT10, CNOT12, CNOT3, COPA, COPB1, COPB2, COPG1, COPG2, COPS5, CPSF2, CPSF3, CPSF7, CRADD, CRMP1, CRNKL1, CSE1L,
CSNK1A1, CSNK1E, CSNK2A1, CSNK2A2, CSNK2B, CSTF3, CTNNA1, CTNND1, CTSD, CUL1, CWC15, CYCS, DAXX, DCTN2, DDB1, DDX17, DDX19A, DDX19B, DDX39A, DDX39B, DDX3X, DDX41, DDX42, DDX47, DDX5,
DDX6, DEPDC7, DIAPH1, DIDO1, DMAP1, DNAJA1, DNM1L, DNM2, DOCK5, DOCK8, DRG1, DSP, DTYMK, DYNC1H1, DYNC1LI1, DYNC1LI2, ECT2, EDC4, EEF1A1, EFTUD2, EHD1, EHD4, EHMT1, EIF2B4, EIF2D,
EIF2S3, EIF3B, EIF3G, EIF3I, EIF4A1, EIF4A2, EIF4A3, EIF4G2, EIF5B, ELAVL1, ELF2, ELP1, ENAH, EPB41L3, EPPK1, EPS8L2, ERAL1, ERCC1, ERCC6L, ERG28, ETF1, ETV6, EWSR1, EXOC2, EXOC4,
EXOC5, EXOC7, EXOSC10, EZR, FADD, FAF1, FANCD2, FANCI, FAS, FASLG, FASN, FBN3, FEN1, FERMT1, FHOD1, FUS, GAPDH, GATAD2A, GBP2, GCN1, GEMIN4, GEMIN6, GMPS, GNAS, GNB3,
GOLGB1, GPS2, GSDME, GTF2I, GTF3C2, GTF3C5, GTPBP1, GULP1, GZMB, HAUS7, HBS1L, HDAC1, HDAC2, HDLBP, HELLS, HIC2, HIP1R, HIRA, HLTF, HNRNPA2B1, HNRNPC, HNRNPF, HNRNPH1, HNRNPK, HNRNPM,
HNRNPU, HSP90AA1, HSP90AB1, HSP90B1, HSPA12A, HSPA5, HSPA6, HSPA8, HSPB1, HSPD1, HUWE1, ILF2, INTS1, INTS3, INTS6, INTS8, IPO5, IPO7, IPO9, IQGAP1, ITCH, ITPK1, KANSL1, KDM1A, KHDRBS1,
KIF11, KIF21A, KIF2C, KIF4A, KNL1, KPNA2, KPNB1, LAS1L, LENG9, LIMS1, LMNA, LMNB1, LMO7, LRRC1, LRRC40, LRWD1, MACF1, MAD1L1, MADD, MAGEE2, MAP2K4, MAP2K7, MAP3K5, MAP7, MAPK8,
MARK2, MATR3, MCL1, MDN1, MED12, MED12L, MED16, MED4, MELK, MPP2, MRE11, MSH2, MSH6, MSN, MTA2, MTA3, MTREX, MVP, MYBBP1A, MYH9, MYO15B, NACC1, NAT10, NBN, NCAPD2,
NCAPH, NCOR1, NDC80, NELFB, NF1, NFKB2, NIBAN2, NIPBL, NMT1, NONO, NPM1, NRG1, NSF, NSUN5, NUDC, NUDT21, NUF2, NUP107, NUP155, NUP93, ORC2, ORC3, OXSR1, PACS2, PAK4,
PARP1, PARVA, PARVB, PCBP1, PCBP2, PCNT, PDLIM7, PELO, PFKM, PFKP, PHGDH, PICALM, PKN2, PLEC, PLEKHM1, PLK1, PLRG1, PNN, POLD1, POLR1C, POLR3D, POLR3E, PPFIA1, PPM1D, PPP1CA,
PPP2R1A, PRCC, PRKDC, PRP4K, PRPF19, PRPF3, PRPF6, PRPF8, PSMC1, PSMC2, PSMC3, PSMC4, PSMC5, PSMC6, PSMD1, PSMD11, PSMD12, PSMD13, PSMD2, PSMD3, PSTPIP2, PTBP1, PTBP2, PTBP3, PUM1,
RACGAP1, RAD18, RAD50, RALY, RANBP2, RANGAP1, RAVER1, RBBP4, RBBP5, RBBP7, RBM17, RBM39, RBM4, RBM45, RBM48, RBM7, RBMX, RCOR1, RFC2, RFC3, RFC4, RFC5, RFX1, RFX5, RHOA,
RIF1, RIPK1, RNF130, RNF17, RNF32-DT, ROCK2, RPA1, RPA2, RPL13, RPL22, RPL24, RPL31, RPLP0, RPS13, RPS6KA4, RPS6KB2, RTCB, RUVBL1, RUVBL2, RXRB, SART1, SCAF8, SCRIB, SCYL2, SEC23A,
SEC24C, SEH1L, SENP3, SEPTIN9, SETDB1, SETX, SF3A1, SF3A2, SF3A3, SF3B1, SF3B2, SF3B3, SFI1, SFPQ, SHC1, SHROOM3, SIN3A, SMARCA5, SMARCAD1, SMARCB1, SMARCC1, SMARCC2, SMARCD1, SMARCE1, SMC1A,
SMC2, SMC3, SMC4, SMCHD1, SMN2, SNAPC4, SNRNP200, SNRNP40, SNRNP70, SNRPA, SNRPA1, SNRPD1, SNRPD3, SNRPE, SNW1, SNX12, SNX2, SPEN, SPTAN1, SPTBN1, SQSTM1, SREK1, SRP54, SRP68, SRP72,
SRRM1, SRSF1, SRSF4, SRSF7, SSUH2, STAB1, STAG2, STAT3, STK24, SUGT1, SUMO1, SUPT16H, SYMPK, TAF15, TAF5L, TANC2, TARDBP, TBL1XR1, TCP1, THAP1, THRAP3, TIAL1, TLE1, TLN1, TLN2,
TMOD3, TMPO, TNF, TNFAIP2, TNFRSF10B, TNFRSF1A, TNPO1, TP53, TPR, TPX2, TRADD, TRAF2, TRAP1, TRIM21, TRIM28, TRIP13, TRMT1L, TRRAP, TRUB1, TSG101, TUBA1C, TUBA4A, TUBB, TUBB2B, TUBB4B,
TUBG1, TUBGCP2, TUBGCP3, TUBGCP4, TWF1, U2AF1, U2AF2, U2SURP, UBA5, UBC, UBE2M, UBE2N, UBE2S, UBL4A, UBN1, UBQLN2, UCHL5, UMPS, UNC45A, UPF1, UPF2, USO1, USP10, USP24, USP39,
VCP, VIM, VPS33A, VPS33B, VPS36, VPS51, WDR18, WDR33, WRNIP1, XPO5, XRN2, YEATS4, YLPM1, YWHAB, YWHAE, ZBTB7C, ZC3HC1, ZHX1, ZNF638

Gene list: BID
BH3 interacting domain death agonist. This gene encodes a death agonist that heterodimerizes with either agonist BAX or antagonist BCL2. The encoded protein is a member of the BCL-2 family of cell death regulators. It is a mediator of mitochondrial damage induced by caspase-8 (CASP8); CASP8 cleaves this encoded protein, and the COOH-terminal part translocates to mitochondria where it triggers cytochrome c release. Multiple alternatively spliced transcript variants have been found, but the full-length nature of some variants has not been defined. [provided by RefSeq, Jul 2008] (NCBI Entrez Gene Database, 637)
Link: http://www.ncbi.nlm.nih.gov/gene/637
